Organism: Caenorhabditis elegans
Source: WormEnrichr library Anatomic Associations WormBase 2018
Set type: genes associated with an anatomical structure

Genes (9):
mir-240, F53H8.3, srh-2, elt-2, mir-786, aqp-8, vav-1, rpl-5, nhr-79

Gene list: int9R(WBbt:0004342)
